Organism: Homo sapiens
Source: GTRD 20.06 (part 2 of 3)
Method: at least one ChIP-seq meta-cluster of the factor in the promoter, -1000 to +100 bp from the transcription start site

Bound genes, continued:
ENSG00000251521, ENSG00000251583, ENSG00000253213, ENSG00000253258, ENSG00000253320, ENSG00000253338, ENSG00000253541, ENSG00000253553, ENSG00000253563, ENSG00000253603, ENSG00000253606, ENSG00000253755, ENSG00000253785, ENSG00000253961, ENSG00000254010, ENSG00000254013, ENSG00000254027, ENSG00000254067, ENSG00000254114, ENSG00000254140, ENSG00000254279, ENSG00000254286, ENSG00000254333, ENSG00000254454, ENSG00000254481,
ENSG00000254496, ENSG00000254554, ENSG00000254590, ENSG00000254635, ENSG00000254678, ENSG00000254732, ENSG00000254762, ENSG00000254791, ENSG00000254854, ENSG00000254887, ENSG00000254949, ENSG00000254966, ENSG00000255104, ENSG00000255145, ENSG00000255182, ENSG00000255198, ENSG00000255234, ENSG00000255254, ENSG00000255292, ENSG00000255339, ENSG00000255439, ENSG00000255508, ENSG00000255513, ENSG00000255568, ENSG00000255663,
ENSG00000255864, ENSG00000255909, ENSG00000256028, ENSG00000256030, ENSG00000256035, ENSG00000256594, ENSG00000256632, ENSG00000256646, ENSG00000256902, ENSG00000256966, ENSG00000257052, ENSG00000257135, ENSG00000257155, ENSG00000257252, ENSG00000257800, ENSG00000257954, ENSG00000258017, ENSG00000258072, ENSG00000258101, ENSG00000258186, ENSG00000258197, ENSG00000258253, ENSG00000258311, ENSG00000258404, ENSG00000258411,
ENSG00000258425, ENSG00000258465, ENSG00000258507, ENSG00000258539, ENSG00000258568, ENSG00000258653, ENSG00000258656, ENSG00000258704, ENSG00000258777, ENSG00000258790, ENSG00000258881, ENSG00000258957, ENSG00000258982, ENSG00000259003, ENSG00000259010, ENSG00000259023, ENSG00000259054, ENSG00000259060, ENSG00000259066, ENSG00000259164, ENSG00000259171, ENSG00000259205, ENSG00000259215, ENSG00000259235, ENSG00000259353,
ENSG00000259363, ENSG00000259404, ENSG00000259441, ENSG00000259467, ENSG00000259475, ENSG00000259609, ENSG00000259657, ENSG00000259687, ENSG00000259717, ENSG00000259738, ENSG00000259788, ENSG00000259943, ENSG00000260018, ENSG00000260101, ENSG00000260148, ENSG00000260342, ENSG00000260352, ENSG00000260430, ENSG00000260441, ENSG00000260493, ENSG00000260537, ENSG00000260572, ENSG00000260641, ENSG00000260669, ENSG00000260735,
ENSG00000260806, ENSG00000260874, ENSG00000261029, ENSG00000261202, ENSG00000261215, ENSG00000261226, ENSG00000261299, ENSG00000261303, ENSG00000261349, ENSG00000261423, ENSG00000261439, ENSG00000261459, ENSG00000261487, ENSG00000261553, ENSG00000261595, ENSG00000262481, ENSG00000262587, ENSG00000262879, ENSG00000263212, ENSG00000263627, ENSG00000263809, ENSG00000263884, ENSG00000263934, ENSG00000264148, ENSG00000264187,
ENSG00000264300, ENSG00000264538, ENSG00000264570, ENSG00000264644, ENSG00000264920, ENSG00000264943, ENSG00000264970, ENSG00000265028, ENSG00000265136, ENSG00000265179, ENSG00000265342, ENSG00000266013, ENSG00000266149, ENSG00000266648, ENSG00000266718, ENSG00000266824, ENSG00000266865, ENSG00000266885, ENSG00000266950, ENSG00000267001, ENSG00000267140, ENSG00000267147, ENSG00000267153, ENSG00000267173, ENSG00000267228,
ENSG00000267278, ENSG00000267280, ENSG00000267287, ENSG00000267314, ENSG00000267334, ENSG00000267348, ENSG00000267352, ENSG00000267416, ENSG00000267436, ENSG00000267477, ENSG00000267497, ENSG00000267519, ENSG00000267552, ENSG00000267559, ENSG00000267648, ENSG00000267699, ENSG00000267725, ENSG00000267737, ENSG00000267742, ENSG00000267778, ENSG00000267827, ENSG00000267852, ENSG00000267858, ENSG00000268061, ENSG00000268133,
ENSG00000268148, ENSG00000268186, ENSG00000268266, ENSG00000268267, ENSG00000268279, ENSG00000268784, ENSG00000268858, ENSG00000269038, ENSG00000269139, ENSG00000269388, ENSG00000269471, ENSG00000269516, ENSG00000269533, ENSG00000269590, ENSG00000269646, ENSG00000269737, ENSG00000269859, ENSG00000269961, ENSG00000270024, ENSG00000270177, ENSG00000270344, ENSG00000270405, ENSG00000270419, ENSG00000270532, ENSG00000270593,
ENSG00000270598, ENSG00000270607, ENSG00000270673, ENSG00000270775, ENSG00000270839, ENSG00000270929, ENSG00000270993, ENSG00000271099, ENSG00000271119, ENSG00000271163, ENSG00000271200, ENSG00000271340, ENSG00000271370, ENSG00000271474, ENSG00000271538, ENSG00000271707, ENSG00000271711, ENSG00000271714, ENSG00000271741, ENSG00000271857, ENSG00000271949, ENSG00000272086, ENSG00000272135, ENSG00000272145, ENSG00000272162,
ENSG00000272192, ENSG00000272273, ENSG00000272282, ENSG00000272438, ENSG00000272523, ENSG00000272562, ENSG00000272639, ENSG00000272645, ENSG00000272647, ENSG00000272657, ENSG00000272662, ENSG00000272721, ENSG00000272762, ENSG00000272801, ENSG00000272822, ENSG00000272869, ENSG00000272931, ENSG00000272969, ENSG00000272994, ENSG00000273004, ENSG00000273106, ENSG00000273129, ENSG00000273167, ENSG00000273217, ENSG00000273249,
ENSG00000273269, ENSG00000273341, ENSG00000273433, ENSG00000273472, ENSG00000273674, ENSG00000273812, ENSG00000273908, ENSG00000274269, ENSG00000274397, ENSG00000274430, ENSG00000274922, ENSG00000275069, ENSG00000275674, ENSG00000275733, ENSG00000275871, ENSG00000275929, ENSG00000276784, ENSG00000276859, ENSG00000276991, ENSG00000277108, ENSG00000277119, ENSG00000277502, ENSG00000277511, ENSG00000277611, ENSG00000277766,
ENSG00000278638, ENSG00000278797, ENSG00000278952, ENSG00000278983, ENSG00000279021, ENSG00000279063, ENSG00000279117, ENSG00000279162, ENSG00000279174, ENSG00000279227, ENSG00000279257, ENSG00000279296, ENSG00000279407, ENSG00000279444, ENSG00000279446, ENSG00000279491, ENSG00000279504, ENSG00000279539, ENSG00000279572, ENSG00000279584, ENSG00000279599, ENSG00000279602, ENSG00000279605, ENSG00000279609, ENSG00000279673,
ENSG00000279691, ENSG00000279724, ENSG00000279742, ENSG00000279753, ENSG00000279865, ENSG00000279879, ENSG00000279956, ENSG00000280020, ENSG00000280122, ENSG00000280129, ENSG00000280132, ENSG00000280138, ENSG00000280152, ENSG00000280186, ENSG00000280194, ENSG00000280211, ENSG00000280222, ENSG00000280295, ENSG00000280359, ENSG00000280440, ENSG00000280607, ENSG00000280717, ENSG00000280734, ENSG00000280890, ENSG00000280987,
ENSG00000281126, ENSG00000281501, ENSG00000282278, ENSG00000282827, ENSG00000282907, ENSG00000282988, ENSG00000283023, ENSG00000283084, ENSG00000283151, ENSG00000283208, ENSG00000283224, ENSG00000283352, ENSG00000283430, ENSG00000283515, ENSG00000283529, ENTPD1-AS1, ENTPD3-AS1, ENTPD6, ENTPD8, ENTR1, ENTREP3, EP400P1, EPB41, EPB41L1, EPB41L3,
EPB41L4A, EPB41L4A-DT, EPB41L5, EPCAM, EPCIP-AS1, EPHA3, EPHB1, EPHB3, EPHB4, EPM2A, EPM2A-DT, EPM2AIP1, EPN1, EPS15, EPS15L1, EPS8L1, EPSTI1, ERBB2, ERBB3, ERBIN, ERC1, ERCC3, ERCC5, ERCC6, ERFE,
ERGIC3, ERI2, ERICH5, ERICH6-AS1, ERLN, ERMARD, ERMP1, ERN1, ERO1B, ESCO1, ESCO2, ESD, ESPL1, ESPNL, ESR1, ESR2, ESRP2, ESRRG, ESS2, ESYT1, ESYT2, ESYT3, ETF1, ETFA, ETFB,
ETFBKMT, ETFDH, ETFRF1, ETHE1, ETNK1, ETNK1-DT, ETNK2, ETS1, ETV1, ETV4, ETV6, EVL, EXD1, EXD2, EXD3, EXOC1, EXOC3L4, EXOC5P1, EXOC7, EXOSC1, EXOSC3, EXOSC6, EXOSC7, EXOSC8, EXT1,
EXTL1, EXTL2, EXTL3, EZH2, F11-AS1, F2R, F3, FA2H, FAABTP, FABP5, FABP5P3, FADS2, FADS3, FAF1, FAF2, FAM107B, FAM110A, FAM111A, FAM111A-DT, FAM117B, FAM120A, FAM120AOS, FAM120B, FAM131C, FAM135B,
FAM13A, FAM13B, FAM162A, FAM169A, FAM171B, FAM174A-DT, FAM193A, FAM193B, FAM204A, FAM216A, FAM217B, FAM219A, FAM219B, FAM221A, FAM221B, FAM222B, FAM227A, FAM227B, FAM229A, FAM237B, FAM241B, FAM24B, FAM50B, FAM53A, FAM66C,
FAM76B, FAM81A, FAM86DP, FAM86HP, FAM86JP, FAM89A, FAM89B, FAN1, FANCA, FANCD2, FANCI, FANCL, FAR1, FAR2, FAR2P3, FARP1, FARSA, FARSA-AS1, FAS, FASN, FASTKD2, FASTKD4, FAT1, FAT3, FAU,
FAUP4, FBF1, FBL, FBLN5, FBRS, FBXL17, FBXL18, FBXL19, FBXL20, FBXL4, FBXL7, FBXL8, FBXL9P, FBXO15, FBXO2, FBXO21, FBXO30, FBXO31, FBXO32, FBXO33, FBXO34, FBXO34-AS1, FBXO36, FBXO4, FBXO42,
FBXO43, FBXO44, FBXO45, FBXO6, FBXO7, FBXO9, FBXW2, FBXW5, FBXW8, FCHSD2, FCSK, FDFT1, FEM1AP2, FERMT1, FERMT3, FERRY3, FEZF1-AS1, FGD3, FGD6, FGF14, FGF17, FGF2, FGFR1, FGFR2, FGR,
FHIP1B, FHL1, FHOD1, FHOD3, FICD, FIGNL2-DT, FIP1L1, FIZ1, FKBP11, FKBP1A, FKBP1C, FKBP4, FKBP8, FKTN, FKTN-AS1, FLCN, FLII, FLJ33534, FLNB, FLOT1, FLT3LG, FLVCR1, FLVCR1-DT, FLVCR2, FLYWCH1,
FLYWCH2, FMN1, FMR1NB, FNBP1L, FNDC1, FNDC10, FNDC4, FNIP1, FNIP2, FNTA, FNTB, FO704657.1, FOCAD-AS1, FOLH1, FOSB, FOXC1, FOXD1, FOXJ1, FOXJ2, FOXK2, FOXN1, FOXN4, FOXO1, FOXO3, FOXP1,
FOXP4-AS1, FOXRED2, FP565171.1, FPGS, FPGT, FPGT-TNNI3K, FRA10AC1, FRAS1, FRAT2, FRG1, FRG1-DT, FRG1BP, FRG1HP, FRMD3, FRMD3-AS1, FRMD6, FRMD6-AS1, FRMD8, FRS2, FRS3, FRY, FSIP1, FSIP2, FST, FSTL3,
FSTL5, FTCD, FTCDNL1, FTH1, FTL, FTO, FUBP1, FUCA1, FUS, FUT7, FUZ, FXN, FXR2, FXYD4, FYB2, FYN, FYRD1, FYTTD1, FZD4, FZD4-DT, FZD6, FZR1, G2E3, GAB1, GAB2,
GABARAP, GABARAPL1, GABBR1, GABPA, GABRD, GABRG3, GADL1, GAL3ST3, GALC, GALK1, GALK2, GALNT1, GALNT10, GALNT11, GALNT13, GALNT17, GALNT2, GALNT4, GALNT7, GALNT7-DT, GALR1, GALT, GAMT, GAR1, GAR1-DT,
GAREM1, GAREM2, GARRE1, GART, GAS1, GAS2, GAS2L1P2, GAS2L2, GAS5, GAS7, GATA3, GATA3-AS1, GATAD2A, GATB, GATM, GCA, GCAT, GCATP1, GCC1, GCC2-AS1, GCDH, GCM2, GCN1, GCSH, GDAP1,
GDAP2, GDE1, GDF15, GDF5, GDF9, GDI1, GDPD3, GDPD5, GDPGP1, GEM, GEMIN5, GEMIN7, GEMIN8, GEN1, GFAP, GFER, GFI1B, GFM1, GFOD1, GGA1, GGA3, GGCT, GGCX, GGH, GGNBP2,
GGPS1, GGTLC1, GHITM, GID4, GID8, GINS1, GINS3, GINS4, GIPC1, GIPC2, GIT1, GIT2, GJA4, GJB3, GJB5, GJC1, GK, GK2, GK5, GKAP1, GLB1L, GLCCI1, GLI2, GLI3, GLIPR1L1,
GLIS1, GLOD4, GLP1R, GLRA3, GLRX5, GLRX5P3, GLS2, GLTP, GLUD1, GLUL, GLYATL1, GLYR1, GMEB2, GMFB, GMPPB, GNA13, GNAI1, GNAI2, GNAI3, GNAL, GNAO1, GNAQ, GNAS, GNAS-AS1, GNB2,
GNB4, GNE, GNG10, GNG12, GNG2, GNG3, GNG4, GNL2, GNL3, GNLY, GNMT, GNPDA1, GNPDA2, GNPTAB, GNPTG, GNS, GOLGA7B, GOLGA8A, GOLGB1, GOLM1, GOLPH3, GON7, GORASP2, GOT1, GOT1-DT,
GOT2, GOT2P3, GPAA1, GPAT3, GPATCH11, GPC1, GPC3, GPCPD1, GPD2, GPHN, GPN1, GPN3, GPR107, GPR137B, GPR146, GPR160, GPR161, GPR199P, GPR27, GPR37, GPR68, GPR85, GPRASP1, GPRIN1, GPS2,
GPS2P2, GPSM2, GPX4, GRAMD1A, GRAMD1B, GRAMD1C, GRAMD2A, GRAMD2B, GRB10, GRB2, GRHL3, GRID2IP, GRIK3, GRIK5, GRIN2A, GRIN2B, GRK3-AS1, GRK5, GRK6, GRM3, GRPEL1, GRPEL2, GRSF1, GRWD1, GSAP,
GSDMA, GSDME, GSEC, GSK3A, GSK3B-DT, GSN, GSS, GSTCD, GSTM2, GSTZ1, GSX1, GTF2A1L, GTF2A2, GTF2E1, GTF2E2, GTF2F2, GTF2H1, GTF2H3, GTF2H4, GTF2I, GTF2IRD1, GTF3A, GTF3C1, GTF3C2, GTF3C2-AS2,
GTF3C3, GTF3C5, GTF3C6, GTPBP1, GTPBP3, GTPBP8, GTSF1, GUCY1A2, GUF1, GUK1, GUSB, GUSBP11, GUSBP2, GVQW3, GXYLT1, GXYLT1P6, GXYLT2, GZF1, H1-0, H1-2, H1-3, H1-5, H1-9P, H2AC13, H2AC15,
H2AC17, H2AC20, H2AC21, H2AC25, H2AC6, H2AC7, H2AZ1, H2BC10, H2BC11, H2BC12, H2BC13, H2BC15, H2BC17, H2BC18, H2BC21, H2BC26, H2BC4, H2BC5, H2BC6, H2BC7, H2BC8, H3-3A, H3-3B, H3-5, H3C10,
H3C11, H3C12, H3C7, H3C8, H3C9P, H3P21, H4C1, H4C13, H4C4, H4C6, HACD3, HACD4, HACE1, HACL1, HACL2, HAGHL, HAND2-AS1, HAP1, HARBI1, HAS3, HAT1, HAUS2, HAUS5, HAUS5-DT, HAX1,
HBM, HBP1, HBS1L, HCCS, HCCS-DT, HCFC1, HCG25, HCRTR1, HDAC10, HDAC4, HDAC5, HDAC7, HDDC3, HDGF, HEBP1, HEBP2, HECA, HECTD4, HECW1, HEG1, HEIH, HELZ2, HEMK2, HENMT1, HERC3,
HERC6, HEXD, HEXIM1, HEXIM2-AS2, HEY1, HIBADH, HIC1, HIF1A, HIF1A-AS3, HIF3A, HIGD2A, HIGD2B, HIKESHI, HILPDA, HILPDA-AS1, HIP1, HIVEP1, HIVEP2, HLCS, HLF, HLTF, HM13, HMBOX1, HMBS, HMCES,
HMGB3P22, HMGCL, HMGCS1, HMGN1, HMGN2, HMGN3, HMGN3-AS1, HMGN4, HMGXB3, HMOX2, HMSD, HMX2, HNF1A, HNF4A, HNF4G, HNRNPA1, HNRNPC, HNRNPH2, HNRNPK, HNRNPL, HNRNPLL, HOGA1, HOOK2, HOTAIR, HOXA3,
HOXA4, HOXA5, HOXB6, HOXC10, HOXC13-AS, HOXC6, HOXC9, HOXD8, HP1BP3, HPCA, HPF1, HPS1, HPS5, HR, HS2ST1, HS3ST1, HSD11B1L, HSD11B2, HSF1, HSP90AB1, HSPA2, HSPA4, HSPA4L, HSPA5-DT, HSPA5P1,
HSPA6, HSPA8, HSPB6, HSPB8, HSPBAP1, HSPG2, HTATIP2, HTATSF1, HTR5A, HTR7P1, HTT-AS, HUWE1, HVCN1, HYAL1, HYKK, HYOU1, HYPK, IAH1, IARS1, ICA1, ICA1L, ICAM3, ICAM5, ICE2, IDE,
IDH1, IDH1-AS1, IDNK, IDS, IDUA, IFI27, IFI27L1, IFI27L2, IFI30, IFITM2, IFNAR1, IFRD1, IFRD2, IFT140, IFT20, IFT25, IFT27, IFT38, IFT52, IFT70A, IFT74, IFT74-AS1, IFT80, IFT88, IFTAP,
IGBP1, IGDCC3, IGF1R, IGF2BP2, IGF2BP3, IGF2R, IGFBP2, IGFBP3, IGFLR1, IGHMBP2, IGHVII-43-1, IGHVIII-38-1, IGLL5, IGLV11-55, IGLV2-18, IGSF22, IGSF3, IGSF5, IGSF8, IGSF9, IHH, IK, IKBIP, IKBKB, IKZF1,
IKZF2, IKZF3, IKZF4, IKZF5, IL10RA, IL12A, IL12A-AS1, IL13, IL17B, IL17D, IL17RC, IL20RA, IL21R, IL23A, IL40, IL4R, IL5RA, IL6, IL6-AS1, ILDR2, ILF3, ILF3-DT, ILK, IMP4, IMPA1,
IMPDH2, IMPG1, INAFM2, INAVA, INCENP, INF2, ING1, INIP, INKA2, INKA2-AS1, INO80C, INPP4A, INPP4B, INPP5B, INPP5D, INPP5K, INPPL1, INSC, INSIG1, INSIG1-DT, INSIG2, INSL6, INTS1, INTS10, INTS11,
INTS12, INTS5, INTS6, INTS6-AS1, INTS6L, INTS6L-AS1, INTS6P1, INTS7, INTS8, INTS9, IP6K1, IP6K2, IPO11, IQCE, IQCH-AS1, IQCN, IQGAP1, IQGAP3, IQSEC3P2, IRAG1-AS1, IRF2, IRF2-DT, IRF2BP2, IRF2BPL, IRS1,
IRX1, ISCA1, ISCU, ISG20L2, ISLR, ISLR2, ISM2, IST1, ITFG2-AS1, ITGA2, ITGA5, ITGA7, ITGA9, ITGB1, ITGB1-DT, ITGB1BP1, ITGB3BP, ITGB4, ITGB5, ITGB7, ITGB8, ITGB8-AS1, ITM2C, ITPKB, ITPKC,
ITPR2, ITPRID1, ITPRIPL1, ITSN2, IVD, IVNS1ABP, IZUMO2, IZUMO4, JADE2, JAG1, JAG2, JAK3, JARID2, JARID2-AS1, JAZF1, JMJD1C, JMJD4, JOSD1, JPH3, JPT1, JPX, JUN, KALRN, KANK3, KANK4,
KANSL1, KANSL1-AS1, KANSL1L, KANSL2, KANSL3, KARS1P2, KAT14, KAT2B, KAT6B, KAT8, KATNA1, KATNB1, KBTBD2, KBTBD3, KBTBD4, KBTBD7, KBTBD8, KCMF1, KCNA1, KCNAB1, KCNAB2, KCNB1, KCNC1, KCNC2, KCNG1,
KCNG2, KCNH3, KCNH6, KCNIP3, KCNJ10, KCNJ5, KCNJ8, KCNK13, KCNK6, KCNN4, KCNQ2, KCNQ3, KCNS1, KCNT1, KCTD1, KCTD13, KCTD21, KCTD5, KCTD7, KCTD9, KDM2A, KDM2B, KDM3A, KDM4A, KDM5A,
KDM7A, KDM7A-DT, KDR, KDSR-DT, KEAP1, KHDC4, KHNYN, KHSRP, KIAA0040, KIAA0319, KIAA0513, KIAA0586, KIAA0753, KIAA0825, KIAA0930, KIAA1143, KIAA1549, KIAA1614, KIAA1671, KIAA1958, KIAA2013, KIF14, KIF15, KIF16B, KIF18A,
KIF18B, KIF1B, KIF25, KIF2C, KIF3B, KIF3C, KIF5B, KIF5C, KIFC2, KIRREL2, KIRREL3, KIZ, KLC2, KLF10, KLF13, KLHDC2, KLHDC4, KLHL21, KLHL24, KLHL28, KLHL32, KLHL35, KLHL36, KLHL42, KLHL7,
KLK13, KLRG1, KMT2A, KMT2C, KMT2D, KMT5A, KMT5AP3, KMT5B, KMT5C, KNTC1, KPNA2, KPTN, KRABD2, KRAS, KREMEN1, KRT17P3, KRT18P14, KRT18P17, KRT18P20, KRT18P36, KRT18P38, KRT18P39, KRT18P41, KRT18P56, KRT18P65,
KRT23, KRT72, KRT73-AS1, KRT8, KRT8P33, KRT8P36, KRTAP5-AS1, KRTCAP2, KSR1, KSR2, KTN1, KTN1-AS1, KXD1, KYAT1, L2HGDH, L3MBTL1, LACC1, LACTB, LAD1, LAIR1, LAMA2, LAMA5, LAMTOR1, LAMTOR2, LANCL2,
LAPTM5, LARP1, LARP4B, LARP4B-DT, LARS2, LASP1, LAT2, LAYN, LCA5, LCK, LCN15, LCOR, LCP1, LDAF1, LDAH, LDB1, LDHA, LDHB, LDHC, LDLR, LDLRAD3, LDLRAD4, LDLRAP1, LEF1, LEF1-AS1,
LEFTY1, LEFTY2, LEMD1, LENG1, LETM1P1, LETMD1, LGALS1, LGMN, LGR4, LGR5, LHCGR, LHFPL5, LHPP, LHX1, LHX4, LHX6, LIAS, LIAT1, LIF, LIG4, LIMA1, LIMD1, LIME1, LIMK1, LIMS1,
LIMS2, LIN28A, LIN52, LIN7C, LIN9, LINC00028, LINC00200, LINC00237, LINC00240, LINC00327, LINC00426, LINC00473, LINC00605, LINC00620, LINC00658, LINC00661, LINC00680, LINC00682, LINC00847, LINC00877, LINC00886, LINC01016, LINC01089, LINC01115, LINC01116,
LINC01132, LINC01134, LINC01144, LINC01159, LINC01201, LINC01254, LINC01260, LINC01271, LINC01273, LINC01280, LINC01287, LINC01347, LINC01353, LINC01359, LINC01409, LINC01503, LINC01511, LINC01535, LINC01547, LINC01550, LINC01565, LINC01572, LINC01600, LINC01606, LINC01607,
LINC01664, LINC01818, LINC01902, LINC01925, LINC01947, LINC01956, LINC01962, LINC01970, LINC02029, LINC02179, LINC02202, LINC02236, LINC02268, LINC02288, LINC02321, LINC02323, LINC02377, LINC02381, LINC02418, LINC02432, LINC02453, LINC02482, LINC02572, LINC02583, LINC02614,
LINC02684, LINC02731, LINC02739, LINC02762, LINC02798, LINC02900, LINC02958, LINC02980, LINC03011, LINC03052, LINC03100, LIPA, LIPC, LIPG, LIPT2, LLPH, LLPH-DT, LMAN1, LMBR1, LMBRD1, LMBRD2, LMF1, LMF2, LMNA, LMO1,
LMO2, LMO7, LMTK2, LMTK3, LNC-LBCS, LNPEP, LNPK, LNX2, LOC100129422, LOC100129616, LOC100130612, LOC100133252, LOC100419977, LOC100421257, LOC100422399, LOC100505942, LOC100533679, LOC100533852, LOC101926907, LOC101927687, LOC101929270, LOC101929566, LOC101929657, LOC102723324, LOC102723335,
LOC102724323, LOC105369147, LOC105369167, LOC105369728, LOC105370103, LOC105370532, LOC105370792, LOC105370921, LOC105370947, LOC105371083, LOC105371240, LOC105371430, LOC105371899, LOC105372143, LOC105372165, LOC105372295, LOC105372441, LOC105373346, LOC105376350, LOC105376944, LOC107984643, LOC107986277, LOC107986400, LOC107986749, LOC115308161,
LOC122526780, LOC124900193, LOC124900275, LOC124900324, LOC124900379, LOC124901405, LOC124901619, LOC124902013, LOC124902727, LOC124902769, LOC124903629, LOC124903667, LOC124903852, LOC124903931, LOC124904048, LOC124904154, LOC124904642, LOC124904695, LOC124904701, LOC124906196, LOC127814295, LOC375196, LOC400026, LOC729654, LOC730098,
LONP1, LONRF3, LPAR1, LPCAT1, LPGAT1, LPGAT1-AS1, LPIN2, LPIN3, LRATD2, LRCH1, LRCH3, LRFN3, LRFN4, LRIF1, LRIG2-DT, LRP2BP, LRP3, LRP4-AS1, LRP6, LRP8, LRR1, LRRC1, LRRC14, LRRC20, LRRC23,
LRRC24, LRRC28, LRRC37A11P, LRRC37A16P, LRRC37A3, LRRC37A5P, LRRC37B, LRRC4, LRRC40, LRRC42, LRRC45, LRRC47, LRRC51, LRRC57, LRRC59, LRRC63, LRRC71, LRRC75A, LRRC78P, LRRC8A, LRRC8B, LRRC8C, LRRC8C-DT, LRRC8D, LRRC8E,
LRRCC1, LRRIQ3, LRRK1, LRSAM1, LRWD1, LSM11, LSM14A, LSM14B, LSM3, LSM5, LSR, LSS, LST1, LTBP1, LTBP2, LTBP3, LTBP4, LTBR, LTN1, LUC7L, LUZP1, LUZP2, LXN, LY6G5C, LYPD3,
LYPD5, LYPLA2, LYRM1, LYRM2, LYRM9, LYSET, LYSMD3, LYST, LZTR1, LZTS1, LZTS2, M6PR, MACF1, MACO1, MACROD1, MACROD2, MACROH2A1, MAD1L1, MAD2L1BP, MAD2L2, MADCAM1, MAEA, MAF1, MAFG, MAFK,
MAG, MAGI1, MAGI3, MAK, MAL, MALAT1, MALSU1, MAML3, MAN2A2, MAN2B1, MAN2C1, MANBAL, MANEAL, MANF, MANSC1, MAP1A, MAP1LC3B, MAP2K1, MAP2K2, MAP2K5, MAP2K5-DT, MAP3K10, MAP3K11, MAP3K12, MAP3K14,
MAP3K20-AS1, MAP3K5, MAP3K7, MAP3K7CL, MAP3K8, MAP3K9, MAP3K9-DT, MAP4K1, MAP4K2, MAP4K3, MAP4K5, MAP6D1, MAP7-AS1, MAP7D1, MAP9, MAPK1, MAPK15, MAPK6, MAPK6-DT, MAPK7, MAPK9, MAPK9-DT, MAPKAP1, MAPKAPK3, MAPRE1,
MAPRE2, MAPT, MARCHF2, MARCHF4, MARCHF7, MARCHF8, MARCHF9, MARF1, MARK4, MARS1, MARVELD1, MAST1, MAST3, MAST4, MAT2A, MAT2B, MATN3, MATR3, MAU2, MAVS, MAX, MAZ, MB, MB21D2, MBD2,
MBD5, MBD6, MBIP, MBLAC2, MBNL1, MBNL1-AS1, MBOAT1, MBOAT7, MBP, MC5R, MCAT, MCC, MCCC1, MCEE, MCFD2, MCL1, MCM10, MCM3AP, MCM3AP-AS1, MCM4, MCM5, MCM8, MCM8-AS1, MCM9, MCMBP,
MCPH1, MCPH1-DT, MCRIP1, MCRIP2, MCTP2, MCTS2, MCU, MCUB, MDH1B, MDH2, MDK, MDM2, MDM4, MDN1, MDP1, ME1, MECR, MED1, MED13L, MED14, MED15, MED20, MED21, MED23, MED29,
MED30, MED31, MED9, MEF2A, MEF2C, MEF2C-AS1, MEF2D, MEFV, MEG3, MEGF8, MEIG1, MEIKIN, MEIOB, MEIOC, MEIS1, MELTF-AS1, MEMO1, MEPCE, MESD, MESP1, MEST, METAP1D, METAP2, Metazoa_SRP, METRN,
METTL13, METTL14-DT, METTL15, METTL21A, METTL25, METTL25B, METTL26, METTL5, MEX3B, MFAP4, MFF, MFF-DT, MFN2, MFNG, MFSD12, MFSD6, MGAT4B, MGME1, MGMT, MGRN1, MGST3, MHENCR, MIA2, MIA2-AS1, MIA3,
MIB1, MIB2, MICALL2, MICB, MICU2, MIDEAS, MIDEAS-AS1, MIDN, MIEF1, MIEN1, MIGA1, MIMS2, MINDY1, MINDY2, MINDY2-DT, MINDY4, MIPEPP3, MIPOL1, MIR100HG, MIR122HG, MIR1244-2, MIR1244-3, MIR1302-3, MIR132, MIR1343,
MIR148A, MIR150, MIR193BHG, MIR200CHG, MIR212, MIR23A, MIR27A, MIR3124, MIR3142HG, MIR3143, MIR3153, MIR3176, MIR3180-5, MIR3189, MIR3190, MIR3613, MIR3659HG, MIR3661, MIR3678, MIR378D2HG, MIR3943, MIR3944, MIR4300HG, MIR4421, MIR4434,
MIR4466, MIR449C, MIR4505, MIR4512, MIR4521, MIR4530, MIR4540, MIR4638, MIR4710, MIR4727, MIR4754, MIR4757, MIR4787, MIR486-1, MIR493, MIR503, MIR5091, MIR5188, MIR5588, MIR5695, MIR5708, MIR602, MIR638, MIR648, MIR6500,
MIR6735, MIR6749, MIR6769A, MIR6781, MIR6794, MIR6815, MIR6825, MIR6853, MIR7-3, MIR7-3HG, MIR7153, MIR770, MIR9-1HG, MIR9-3HG, MIR933, MIS18BP1, MISFA, MIX23, MKI67, MKNK1, MKRN1, MKRN2, MKS1, MLH1, MLLT1,
MLLT10, MLST8, MMADHC, MMP14, MMP15, MMP16, MMP17, MMP2, MMP25, MMUT, MNAT1, MND1, MNS1, MNX1, MOAP1, MOB1B, MOB3A, MOB3B, MOB3C, MOBP, MOCS1, MOCS3, MOGS, MON1A, MON1B,
MORC2-AS1, MORF4L2, MOSMO, MOSPD1, MPC2, MPDU1, MPDU1-AS1, MPG, MPHOSPH10, MPHOSPH6, MPHOSPH9, MPI, MPL, MPP3, MPPE1, MPRIP, MPZL3, MRAP, MRC2, MRE11, MRFAP1, MRFAP1L1, MRGPRG-AS1, MRM1, MRM2,
MRM3, MROH1, MROH5, MROH6, MROH7-TTC4, MROH8, MRPL11, MRPL15, MRPL16, MRPL19, MRPL20, MRPL21, MRPL24, MRPL27, MRPL3, MRPL32, MRPL34, MRPL36, MRPL39, MRPL45, MRPL46, MRPL49, MRPL50, MRPL51, MRPL52,
MRPL53, MRPS10, MRPS11, MRPS12, MRPS14, MRPS15, MRPS16, MRPS18A, MRPS18B, MRPS2, MRPS23, MRPS27, MRPS30, MRPS30-DT, MRPS31, MRPS31P5, MRPS33, MRS2, MRTO4, MS4A13, MSANTD3, MSH3, MSH5, MSH6, MSI2,
MSL3P1, MSMO1, MSRB3, MST1R, MSTO1, MT1E, MT1F, MT1G, MT1JP, MTA1, MTA3, MTCH1, MTCL1, MTCL2, MTDH, MTDHP1, MTERF1, MTERF2, MTERF3, MTERF4, MTF2, MTFP1, MTG1, MTG2, MTHFD1,
MTHFD2L, MTIF2, MTIF3, MTMR10, MTMR2, MTMR4, MTPN, MTREX, MTRFR, MTSS1, MTX1, MTX2, MUC4, MUL1, MUS81, MVK, MVP, MXD1, MYBBP1A, MYC, MYCBP, MYCBP2-AS1, MYCBPAP, MYDGF, MYEF2,
MYG1, MYH10, MYH14, MYH7B, MYH9, MYL12-AS1, MYL12B, MYL6, MYL6B, MYLIP, MYLK2, MYO15B, MYO19, MYO1B, MYO1C, MYO1D, MYO5C, MYO9B, MYOM3, MYRF, N4BP1, N4BP2L1, N4BP2L2, NAA35, NAA38,
NAA40, NAA50, NAA50P2, NAA60, NAALAD2, NAALADL2, NAB2, NABP2, NADK, NAE1, NAF1, NAGA, NAGK, NAGPA, NAGPA-AS1, NAIF1, NALCN, NANOS1, NANOS3, NAP1L1, NAPEPLD, NAPRT, NAPSA, NARS1, NARS2,
NAT9, NATD1, NAV1, NAV2, NAXE, NBEAL1, NBEAL2, NBN, NBPF26, NCAPD2, NCAPD3, NCAPG2, NCAPH, NCAPH2, NCBP1, NCBP3, NCEH1, NCK2, NCKAP5L, NCOA1, NCOA3, NCOA6, NCOR2, NCR2, NDE1,
NDNF, NDRG2, NDRG3, NDST3, NDUFA11, NDUFA12, NDUFA13, NDUFA2, NDUFA3, NDUFA6, NDUFA6-DT, NDUFAB1, NDUFAF1, NDUFAF4, NDUFB1, NDUFB11, NDUFB3, NDUFB6, NDUFB7, NDUFB8, NDUFC2, NDUFC2-KCTD14, NDUFS1, NDUFS3, NDUFS6,
NDUFS7, NDUFV2-AS1, NECAB3, NECAP1, NECTIN1, NECTIN3, NEDD4L, NEIL1, NEIL2, NEIL3, NEK10, NEK11, NEK2, NEK2-DT, NEK4, NEK5, NELFA, NELFCD, NELFE, NELL2, NEMP2, NEMP2-DT, NEO1, NEPRO-AS1, NET1,
NEU1, NEUID, NEURL1B, NEURL4, NFAM1, NFATC1, NFATC2IP, NFATC3, NFE2, NFE2L2, NFE2L3, NFIA, NFIC, NFIX, NFKB1, NFKBIA, NFKBIB, NFKBIE, NFKBIZ, NFRKB, NFYB, NFYC, NGLY1, NGRN, NHEJ1,
NHLRC2, NHLRC3, NHSL3, NIBAN2, NIF3L1, NIFK, NIFK-AS1, NIM1K, NIN, NIP7, NIPAL1, NIPBL, NIPSNAP1, NKD2, NKILA, NKIRAS2, NKX2-8, NLGN1, NLGN2, NLGN4X, NLRC5, NLRP1, NLRX1, NMD3, NME4,
NMRAL1, NMRK1, NMRK2, NMT1, NMT2, NNT, NOC2L, NOC3L, NOCT, NOD1, NOG, NOL10, NOL11, NOL3, NOL4L, NOM1, NOMO2, NOP16, NOP53, NOP56, NOP58, NOS1AP, NOS3, NOTCH1, NOVA2,
NPAS1, NPAS2, NPAS3, NPAS4, NPAT, NPC1, NPDC1, NPHP1, NPHP3, NPHP3-ACAD11, NPHP3-AS1, NPHP4, NPHS1, NPM2, NPM3, NPR3, NPRL3, NPW, NPY1R, NQO2, NQO2-AS1, NR1D2, NR1H2, NR2C1, NR2F6,
NR3C1, NR3C2, NR4A1, NR4A2, NR4A3, NR5A2, NR6A1, NRAS, NRBP1, NRDC, NRDE2, NREP, NRF1, NRK, NRL, NRN1, NRN1L, NRP2, NRROS, NRSN1, NRXN2, NRXN3, NSA2, NSD3, NSFL1C

Factor: KDM6B (lysine demethylase 6B)
